Organism: Caenorhabditis elegans
Source: Alliance of Genome Resources curated wild-type expression

Genes expressed here (2):
- egl-18 (Putative transcription factor egl-18): (Nematoda Life Stage, in situ reporter) PMID:11532911
- elt-6 (Transcription factor elt-6): (Nematoda Life Stage, in situ reporter) PMID:11532911

Structure: MSppapaa
embryonic cell
Identifier: WBbt:0006539
Parent terms: is a embryonic cell
